# Csrnp3

Organism: Mus musculus
Source: miEAA, miRTarBase mature

microRNAs (27):
mmu-miR-10a-5p, mmu-miR-10b-5p, mmu-miR-151-5p, mmu-miR-190a-5p, mmu-miR-1b-5p, mmu-miR-297b-3p, mmu-miR-329-3p, mmu-miR-339-5p, mmu-miR-362-3p, mmu-miR-3964, mmu-miR-466a-3p, mmu-miR-466b-3p, mmu-miR-466c-3p, mmu-miR-466d-3p, mmu-miR-466e-3p, mmu-miR-466f-3p, mmu-miR-466i-3p, mmu-miR-466m-3p, mmu-miR-466n-3p, mmu-miR-466o-3p, mmu-miR-466p-3p, mmu-miR-467f, mmu-miR-467g, mmu-miR-669f-3p, mmu-miR-669m-3p,
mmu-miR-706, mmu-miR-7b-5p
